Organism: Schizosaccharomyces pombe
Source: Gene Ontology annotations
Aspect: molecular function
Evidence codes: EXP inferred from experiment; IBA biological aspect of ancestor; IDA direct assay

Genes annotated directly (2):
- hst4: enables, EXP PMID:17446861
- sir2: enables, IDA PMID:23771057; IBA

GO term: histone H3K14 deacetylase activity, NAD-dependent
Catalysis of the reaction: histone H3 N6-acetyl-L-lysine (position 14) + NAD+ + H2O = histone H3 L-lysine (position 14) + 2''-O-acetyl-ADP-D-ribose + nicotinamide. This reaction transfers an acetyl group attached to a lysine residue in H3K14 to NAD, producing nicotinamide.
Identifier: GO:0032041
Synonyms: NAD-dependent histone deacetylase activity (H3-K14 specific); NAD-dependent histone H3-K14 deacetylase activity; NAD-dependent histone H3K14 deacetylase activity
Parent terms: is a histone deacetylase activity, NAD-dependent; is a histone H3K deacetylase activity
